# ARHGAP15

Organism: Homo sapiens
Source: Harmonizome dataset Pathway Commons Protein-Protein Interactions
Set type: interacting protein
Association: protein-protein associations from low-throughput or high-throughput protein-protein interaction data
Measurement: association by data aggregation

Rho GTPase activating protein 15. RHO GTPases (see ARHA; MIM 165390) regulate diverse biologic processes, and their activity is regulated by RHO GTPase-activating proteins (GAPs), such as ARHGAP15 (Seoh et al., 2003 [PubMed 12650940]).[supplied by OMIM, Mar 2008] (NCBI Entrez Gene Database, 55843)

Genes (29):
CD93, CDC42, KDM1A, PRNP, RAC1, RAC2, RAC3, RHOA, RHOB, RHOBTB1, RHOBTB2, RHOC, RHOD, RHOF, RHOG, RHOH, RHOJ, RHOQ, RHOT1, RHOT2, RHOU, RHOV, SMURF1, SNCA, TGFBR1,
UBC, VAV1, VAV2, VAV3

Link: http://www.ncbi.nlm.nih.gov/gene/55843
